Organism: Bos taurus
Source: Gene Ontology annotations
Aspect: cellular component
Evidence codes: IEA electronic annotation

Genes annotated directly (3):
- PDZD7 (PDZ domain containing 7): located in, IEA
- USH2A (usherin): located in, IEA
- F6QSX2: is active in, IEA

Further genes annotated to more specific terms (2):
USH1C, WHRN

GO term: stereocilia ankle link
A stereocilia coupling link that is composed of a fine filament present in developing stereocilia that couples the bases of individual stereocilia to one another. They are not present in mature stereocilia.
Identifier: GO:0002141
Parent terms: is a stereocilia coupling link
Child terms with annotated genes: stereocilia ankle link complex (4)
